Cell type: Naive B cell, Spleen
Species: Homo sapiens
Database: CellMarker 2.0
Cell Ontology: CL:0000788
Papers: Single-cell RNA sequencing reveals the heterogeneity of liver-resident immune cells in human. Cell discovery 2020 (PMID 32351704)
Tissue: Spleen
Condition: normal

Marker genes (8):
- IGHD (immunoglobulin heavy constant delta): experiment (PMID 32351704)
- IGHM (immunoglobulin heavy constant mu): experiment (PMID 32351704)
- PLPP5 (phospholipid phosphatase 5): experiment (PMID 32351704)
- APLP2 (amyloid beta precursor like protein 2): experiment (PMID 32351704)
- FCER2 (Fc epsilon receptor II): experiment (PMID 32351704)
- TCL1A (TCL1 family AKT coactivator A): experiment (PMID 32351704)
- IL4R (interleukin 4 receptor): experiment (PMID 32351704)
- CXCR4 (C-X-C motif chemokine receptor 4): experiment (PMID 32351704)
